Organism: Canis lupus familiaris
Source: Gene Ontology annotations
Aspect: molecular function
Evidence codes: IEA electronic annotation

Genes annotated directly (3):
- LOC119879134 (diphosphoinositol polyphosphate phosphohydrolase 3-beta): enables, IEA
- NUDT3 (nudix hydrolase 3): enables, IEA
- NUDT4 (nudix hydrolase 4): enables, IEA

GO term: bis(5'-adenosyl)-hexaphosphatase activity
Catalysis of the reaction: P1-P6-bis(5'-adenosyl) hexaphosphate + H2O = AMP + adenosine 5'-pentaphosphate.
Identifier: GO:0034431
Synonyms: AP(6)A hydrolase activity; AP-6-A hydrolase activity; AP6A hydrolase activity; diadenosine 5',5'''-P1,P6-hexaphosphate hydrolase activity
Parent terms: is a pyrophosphatase activity
